# Lopinavir

Organism: Homo sapiens
Source: Harmonizome dataset CTD Gene-Chemical Interactions
Set type: chemical
Association: gene-chemical associations by manual literature curation
Measurement: association by literature curation

Genes (14):
TNF, RB1, LEP, CAT, IL1B, ZMPSTE24, IL6, ADIPOQ, CYP3A4, ABCC2, CCL2, CCL3, ABCB11, LMNA

Link: http://ctdbase.org/detail.go?type=chem&acc=D061466
